regulation of lipoprotein metabolic process
Canis lupus familiaris, Gene Ontology annotations

Any process that modulates the frequency, rate or extent of the chemical reactions and pathways involving lipoproteins, any conjugated, water-soluble protein in which the nonprotein group consists of a lipid or lipids.

Identifier: GO:0050746
Synonyms: regulation of lipoprotein metabolism
Parent terms: is a regulation of protein metabolic process
Regulates: regulates lipoprotein metabolic process
Child terms with annotated genes: regulation of lipoprotein oxidation (1); negative regulation of lipoprotein metabolic process (2)
Aspect: biological process
Evidence codes: IBA biological aspect of ancestor; IEA electronic annotation

Genes annotated directly (1):
- ANGPTL8 (angiopoietin like 8): involved in, IBA; IEA

Further genes annotated to more specific terms (2):
ITGAV, APOD
